# azole transmembrane transporter activity

Organism: Saccharomyces cerevisiae S288C
Source: Gene Ontology annotations
Aspect: molecular function
Evidence codes: IMP mutant phenotype

Enables the directed movement of azoles, heterocyclic compound found in many biologically important substances, from one side of a membrane to the other.

Genes annotated directly (1):
- AZR1 (azole transporter): enables, IMP PMID:11113970

Further genes annotated to more specific terms (11):
- RTC2 (cationic amino acid transporter)
- NRT1 (nicotinamide riboside transporter)
- AVT7 (Avt7p)
- TPC1 (thiamine transporter TPC1)
- THI7 (thiamine transporter THI7)
- AVT5 (amino acid transporter)
- AVT6 (aspartate/glutamate transporter)
- THI72 (thiamine transporter)
- HIP1 (histidine permease)
- FLR1 (Flr1p)
- AVT1 (Avt1p)

Identifier: GO:1901474
Parent terms: is a transmembrane transporter activity
Child terms with annotated genes: L-histidine transmembrane transporter activity (6); thiamine transmembrane transporter activity (2); fluconazole transmembrane transporter activity (1); 5-amino-1-ribofuranosylimidazole-4-carboxamide transmembrane transporter activity (3)
